Gene list: tarbp1
Organism: Homo sapiens
Source: Harmonizome dataset GeneRIF Biological Term Annotations
Set type: biological term
Association: gene-biological term associations from literature-supported statements describing functions of genes
Measurement: association by literature curation
TAR (HIV-1) RNA binding protein 1. HIV-1, the causative agent of acquired immunodeficiency syndrome (AIDS), contains an RNA genome that produces a chromosomally integrated DNA during the replicative cycle. Activation of HIV-1 gene expression by the transactivator Tat is dependent on an RNA regulatory element (TAR) located downstream of the transcription initiation site. This element forms a stable stem-loop structure and can be bound by either the protein encoded by this gene or by RNA polymerase II. This protein may act to disengage RNA polymerase II from TAR during transcriptional elongation. Alternatively spliced transcripts of this gene may exist, but their full-length natures have not been determined. [provided by RefSeq, Jul 2008] (NCBI Entrez Gene Database, 6894)

Genes (5):
- AGO1 (argonaute RISC component 1)
- AGO2 (argonaute RISC catalytic component 2)
- DGCR8 (DGCR8 microprocessor complex subunit)
- PRKRA (protein activator of interferon induced protein kinase EIF2AK2)
- TARBP1 (tRNA guanosine 2 -O-methyltransferase TARBP1)
